ciliary rootlet (GO:0035253)
Homo sapiens, miEAA, GO Annotations indirect mature

microRNAs (10):
- hsa-miR-10a-5p
- hsa-miR-155-5p
- hsa-miR-183-5p
- hsa-miR-197-3p
- hsa-miR-374c-5p
- hsa-miR-375-3p
- hsa-miR-5000-5p
- hsa-miR-562
- hsa-miR-655-3p
- hsa-miR-935
